GO term: electron transport chain
Species: Aspergillus nidulans FGSC A4
Database: Gene Ontology annotations
Description: A process in which a series of electron carriers operate together to transfer electrons from donors to any of several different terminal electron acceptors.
Identifier: GO:0022900
Parent terms: is a generation of precursor metabolites and energy
Child terms with annotated genes: respiratory electron transport chain (46)
Aspect: biological process
Evidence codes: IBA biological aspect of ancestor; IEA electronic annotation

Genes annotated directly (1):
- ANIA_04977 (electron-transferring-flavoprotein dehydrogenase): involved in, IBA; IEA

Genes annotated directly: involved in, IEA (5):
- ANIA_02916 (succinate dehydrogenase)
- ANIA_07497 (ETC complex I subunit)
- ANIA_07629 (NADH dehydrogenase)
- ANID_20005 (cytochrome b)
- ANID_20019 (cytochrome c oxidase subunit 2)

Further genes annotated to more specific terms (40):
- ANIA_00357 (ubiquinol--cytochrome-c reductase catalytic subunit CYT1)
- ANIA_00394 (uncharacterized protein)
- ANIA_00403 (putative pyridine nucleotide-disulfide oxidoreductase AMID-like)
- ANIA_00896 (CybS family protein)
- ANIA_01063 (coiled-coil-helix-coiled-coil-helix domain-containing protein)
- ANIA_02316 (cytochrome c oxidase subunit V)
- ANIA_02414 (protein ndiD)
- ANIA_03467 (NADH dehydrogenase)
- ANIA_03922 (cytochrome b-c1 complex subunit 9)
- ANIA_04164 (succinate dehydrogenase assembly factor SDH5)
- ANIA_04288 (putative NADH-ubiquinone oxidoreductase, subunit G)
- ANIA_04388 (ubiquinol--cytochrome-c reductase subunit 7)
- ANIA_05597 (cytochrome b-c1 complex subunit 6 family protein)
- ANIA_05670 (uncharacterized protein)
- ANIA_05703 (NuoI/complex I 23 kDa subunit family protein)
- ANIA_05969 (cytochrome b-c1 complex subunit 10)
- ANIA_05971 (complex I NDUFA5 subunit family protein)
- ANIA_06077 (complex I 24 kDa subunit family protein)
- ANIA_07500 (NADH-ubiquinone reductase (H(+)-translocating) ndeA)
- ANIA_08118 (cytochrome c oxidase subunit VI)
- ANIA_08273 (ubiquinol--cytochrome-c reductase subunit 2)
- ANIA_08525 (uncharacterized protein)
- ANIA_08793 (protein carC)
- ANIA_09315 (NAD(P)/FAD-dependent oxidoreductase)
- ANIA_10553 (cytochrome c oxidase VIIc family protein)
- ANIA_10585 (cytochrome c oxidase subunit VIa)
- ANIA_11347 (cytochrome c oxidase subunit VIIa)
- ANID_20000 (NADH-ubiquinone oxidoreductase subunit 4L)
- ANID_20001 (NADH-ubiquinone oxidoreductase subunit 5)
- ANID_20002 (NADH-ubiquinone oxidoreductase subunit 2)
- ANID_20007 (NADH-ubiquinone oxidoreductase subunit 1)
- ANID_20008 (NADH-ubiquinone oxidoreductase subunit 4)
- ANID_20012 (cytochrome c oxidase subunit 3)
- ANID_20014 (cytochrome c oxidase subunit 1)
- ANID_20018 (NADH-ubiquinone oxidoreductase subunit 3)
- cox5b (cytochrome c oxidase subunit IV)
- cycA
- lbsA
- rip1 (ubiquinol--cytochrome-c reductase catalytic subunit RIP1)
- sdh2 (succinate dehydrogenase iron-sulfur protein subunit SDH2)
